ZNF575 (zinc finger protein 575)
Homo sapiens, ChEA3 tissue library, liver

Content: genes co-expressed with the factor in samples of this tissue

Co-expressed genes (300):
ZNF668, ZNF771, TAF6L, MED29, C19orf73, ZNF524, TBCC, MPG, ACTG1P24, OXLD1, INTS5, SARS2, BAD, MED19, TYSND1, SDHAF1, NR1H2, PPP1CA, ZNF428, RPUSD1, NDUFS8, UQCC3, UBXN1, RABGGTA, ETHE1,
HIGD1C, ZNF574, NUDT18, UNC93B1, FRS3, LIN7B, AC002398.9, GPR137, PRDM13, NUDT8, HSPBP1, PTGES2, KB-1027C11.4, TPGS1, PRSS36, ACTL10, ZDHHC24, DEDD2, CCDC85B, NAA80, TMEM143, PAXX, TSR3, TMEM223, AIP,
BRD9P2, SHKBP1, IRF5, SURF2, C11orf68, OTUB1, ATP5F1D, TMEM79, TSEN54, PGLS, NDUFV1, CLPP, ASCL2, FAM174C, ANTKMT, ALDH16A1, DRAP1, PIP4P1, RP11-345J4.6, RINL, TFEB, SAC3D1, NOSIP, CYB561D2, JOSD2,
DMAC2, FGFBP3, TEDC1, SPATA2L, ZNF786, THEM6, REEP4, DTX2, POP4, MRPL11, PTGER2, BRMS1, YIF1A, ATP5PDP2, MCAT, PIDD1, UFSP1, RHBDD2, THAP7, IDH3B, BORCS8-MEF2B, PDLIM2, CD300LG, PEX39, STUB1,
IZUMO4, WDR18, SLC25A11, GALNS, IDH3G, MLST8, GZMM, PNKP, OR52N4, PIH1D1, REX1BD, THAP4, TSSC4, PEX16, URM1, HPS6, RPS26P3, GRWD1, TBCB, PFN1, MRPS34, GNB1L, CDPF1, TRABD, XRCC1,
ADISSP, ETV2, NUDT16L1, BRAT1, MVB12A, TMEM109, POLRMTP1, UPK3BP1, TFPT, METTL26, MRPS18A, ZNF319, SUGP1, SNRPGP10, B9D2, ANKRD54, NAIF1, ZDHHC12, POLR2J4, COX19, GOLGA6L3P, ALKBH4, CDK2AP2, DDX39A, SNRNP25,
MIIP, TMEM222, TINF2, POLR2E, BLOC1S3, R3HCC1, SSNA1, ITGB7, GPS2P1, ZNF296, RPL14P3, FUZ, MOSPD3, GADD45GIP1, DOHH, RAB40C, RP11-452G18.2, KBTBD4, HSD11B1L, YJU2, RP11-178L8.4, NCBP2AS2, PYCR3, TMEM160, BOLA1,
MRPL38, LENG1, SLX9, ARRDC1, PHLDB3, DIABLO, AIMP2, ARIH2OS, ABHD17A, DNAJC4, TMEM134, EFHD2, TOR2A, RIN1, ZNF784, AKT1S1, USE1, ZNF580, RP11-154D3.1, PDCD2L, TRAJ33, RP11-270C12.3, RABEP2, NDUFB7, VPS4A,
AP1S1, ABHD14A, ZNF425, NDUFS6, AC079250.1, EEF1A1P24, NDUFB10, ZNF837, EMX1, RHOT2, MRM1, YDJC, CYC1, MRPL41, MRPL43, ERI3, TECR, POP7, ZFPL1, FBXL15, SGF29, G6PC3, FAM234A, NUDT22, RP3-522P13.1,
ANKRD16, NT5C, RP11-367G18.2, DDA1, RPUSD2, EFL1P1, HACL2, SLC35A4, C11orf98, RAB4B, PLA2G12AP1, COMMD5, CENPS, LMF1, PTRHD1, PAOX, HENMT1, RNH1, SDR39U1, AGTRAP, TMEM129, TRAPPC6A, SLC25A1, DYRK1B, BCKDHA,
RBM42, SMG9, FANCF, HSPA8P5, IRF2BP1, PPP5C, SCAND1, PYCARD, MRPS24, TMEM179B, PIN1, HAUS6P1, RP11-274E7.2, MRPL4, TIMM13, THOC6, POLR2I, ALKBH7, SYS1-DBNDD2, HCG4P3, PPP4C, MZT2B, LSM4, NME3, MRPL12,
MED16, CLIC3, TRPT1, AC068522.4, SLC33A2, CHLSN, XTBD1, TMEM161A, C19orf25, CCDC107, KRT8P34, MAD1L1, TTC9C, PDCD5, RP11-578F21.10, PGAP2, TMEM203, CDK5R1, MAEA, PPIAP2, RPL21P39, ACOT8, STX10, C19orf47, COX5A
